Relations of Homo sapiens ZNF383 in curated interaction databases, through Pathway Commons

ZNF383 interacts with CUL3 (BioGRID) [PMID 35563538]; EWSR1 (IntAct/BioGRID) [PMID 20211142]; IKBIP (BioGRID) [PMID 33961781]; LRP4 (BioGRID) [PMID 33961781]; LRP5 (BioGRID) [PMID 33961781]; LRP6 (BioGRID) [PMID 33961781]; NOL4 (IntAct/BioGRID) [PMID 32296183]; NXF1 (BioGRID) [PMID 22658674]; RCOR3 (IntAct/BioGRID) [PMID 32296183]; TLE5 (IntAct/BioGRID) [PMID 32296183]; TRIM24 (BioGRID) [PMID 33961781]; TRIM28 (BioGRID) [PMID 33961781]; TRIM39 (BioGRID) [PMID 33961781]; UBR1 (BioGRID) [PMID 33961781]; ZIM2 (IntAct/BioGRID) [PMID 32296183]; ZNF195 (BioGRID) [PMID 33961781]; ZNF572 (IntAct/BioGRID) [PMID 32296183]; ZNF644 (BioGRID) [PMID 33961781].